microRNA set: Lsm2-8 complex (GO:0120115)
Species: Homo sapiens
Database: miEAA, GO Annotations indirect mature

microRNAs (130):
hsa-let-7b-5p, hsa-miR-106a-5p, hsa-miR-106b-5p, hsa-miR-1231, hsa-miR-125a-5p, hsa-miR-125b-5p, hsa-miR-128-3p, hsa-miR-129-5p, hsa-miR-1321, hsa-miR-138-2-3p, hsa-miR-146a-5p, hsa-miR-146b-3p, hsa-miR-146b-5p, hsa-miR-149-3p, hsa-miR-155-5p, hsa-miR-16-5p, hsa-miR-17-5p, hsa-miR-18a-3p, hsa-miR-196a-5p, hsa-miR-20a-5p, hsa-miR-20b-5p, hsa-miR-26b-5p, hsa-miR-302a-3p, hsa-miR-302b-3p, hsa-miR-302c-3p,
hsa-miR-302d-3p, hsa-miR-302e, hsa-miR-3136-3p, hsa-miR-3158-3p, hsa-miR-3173-5p, hsa-miR-3176, hsa-miR-3190-3p, hsa-miR-3190-5p, hsa-miR-3192-3p, hsa-miR-3613-3p, hsa-miR-3665, hsa-miR-371a-5p, hsa-miR-371b-5p, hsa-miR-372-3p, hsa-miR-372-5p, hsa-miR-373-3p, hsa-miR-373-5p, hsa-miR-3922-3p, hsa-miR-421, hsa-miR-423-3p, hsa-miR-4251, hsa-miR-4271, hsa-miR-4297, hsa-miR-4319, hsa-miR-4324,
hsa-miR-4433a-3p, hsa-miR-4433b-3p, hsa-miR-4438, hsa-miR-4510, hsa-miR-4646-5p, hsa-miR-4698, hsa-miR-4707-5p, hsa-miR-4721, hsa-miR-4725-3p, hsa-miR-4728-5p, hsa-miR-4731-5p, hsa-miR-4739, hsa-miR-4756-5p, hsa-miR-4762-3p, hsa-miR-4768-3p, hsa-miR-4768-5p, hsa-miR-488-3p, hsa-miR-505-3p, hsa-miR-512-3p, hsa-miR-519d-3p, hsa-miR-520a-3p, hsa-miR-520b-3p, hsa-miR-520c-3p, hsa-miR-520d-3p, hsa-miR-520e-3p,
hsa-miR-520g-3p, hsa-miR-520h, hsa-miR-526b-3p, hsa-miR-532-5p, hsa-miR-548c-3p, hsa-miR-5581-5p, hsa-miR-5582-3p, hsa-miR-5586-5p, hsa-miR-5587-3p, hsa-miR-5692a, hsa-miR-578, hsa-miR-583, hsa-miR-589-5p, hsa-miR-6077, hsa-miR-6127, hsa-miR-6129, hsa-miR-6130, hsa-miR-6133, hsa-miR-616-5p, hsa-miR-6504-3p, hsa-miR-6512-3p, hsa-miR-654-3p, hsa-miR-657, hsa-miR-6720-5p, hsa-miR-675-3p,
hsa-miR-676-5p, hsa-miR-6763-3p, hsa-miR-6780b-5p, hsa-miR-6783-5p, hsa-miR-6785-5p, hsa-miR-6799-3p, hsa-miR-6807-5p, hsa-miR-6809-3p, hsa-miR-6815-3p, hsa-miR-6833-3p, hsa-miR-6849-3p, hsa-miR-6873-5p, hsa-miR-6882-3p, hsa-miR-6883-5p, hsa-miR-7-5p, hsa-miR-7151-3p, hsa-miR-7153-5p, hsa-miR-7155-3p, hsa-miR-7159-5p, hsa-miR-760, hsa-miR-769-5p, hsa-miR-7702, hsa-miR-7976, hsa-miR-8063, hsa-miR-8083,
hsa-miR-874-3p, hsa-miR-889-3p, hsa-miR-92a-3p, hsa-miR-93-5p, hsa-miR-944
